Kinase: BTK (Bruton tyrosine kinase)
Species: Homo sapiens
Database: KEA3, HIPPIE library
Content: binding partners from HIPPIE

Interacting proteins (121):
- AURKA (aurora kinase A)
- PIK3R1 (phosphoinositide-3-kinase regulatory subunit 1)
- MET (MET proto-oncogene, receptor tyrosine kinase)
- BLNK (B cell linker)
- SYK (spleen associated tyrosine kinase)
- PRKCZ (protein kinase C zeta)
- GRB2 (growth factor receptor bound protein 2)
- GTF2I (general transcription factor IIi)
- PIK3R3 (phosphoinositide-3-kinase regulatory subunit 3)
- CAV1 (caveolin 1)
- GAPDH (glyceraldehyde-3-phosphate dehydrogenase)
- TLR4 (toll like receptor 4)
- MAP3K4 (mitogen-activated protein kinase kinase kinase 4)
- LCK (LCK proto-oncogene, Src family tyrosine kinase)
- WAS (WASP actin nucleation promoting factor)
- PIK3CB (phosphatidylinositol-4,5-bisphosphate 3-kinase catalytic subunit beta)
- RPS6KB1 (ribosomal protein S6 kinase B1)
- MDM2 (MDM2 proto-oncogene)
- PLCG2 (phospholipase C gamma 2)
- DDX3X (DEAD-box helicase 3 X-linked)
- FYN (FYN proto-oncogene, Src family tyrosine kinase)
- ABL1 (ABL proto-oncogene 1, non-receptor tyrosine kinase)
- BMX (BMX non-receptor tyrosine kinase)
- PIP5K1B (phosphatidylinositol-4-phosphate 5-kinase type 1 beta)
- SFPQ (splicing factor proline and glutamine rich)
- KRT5 (keratin 5)
- PRKCB (protein kinase C beta)
- PLAU (plasminogen activator, urokinase)
- PIP4K2A (phosphatidylinositol-5-phosphate 4-kinase type 2 alpha)
- KATNB1 (katanin regulatory subunit B1)
- ZAP70 (zeta chain of T cell receptor associated protein kinase 70)
- ACTN1 (actinin alpha 1)
- CD19 (CD19 molecule)
- PRKCE (protein kinase C epsilon)
- MED28 (mediator complex subunit 28)
- TLR6 (toll like receptor 6)
- TWF1 (twinfilin actin binding protein 1)
- PTPN6 (protein tyrosine phosphatase non-receptor type 6)
- MPP7 (MAGUK p55 scaffold protein 7)
- APP (amyloid beta precursor protein)
- HADHA (hydroxyacyl-CoA dehydrogenase trifunctional multienzyme complex subunit alpha)
- MRPS22 (mitochondrial ribosomal protein S22)
- MYD88 (MYD88 innate immune signal transduction adaptor)
- ARID3A (AT-rich interaction domain 3A)
- GNG2 (G protein subunit gamma 2)
- FLNA (filamin A)
- DBN1 (drebrin 1)
- PRKD1 (protein kinase D1)
- GP6 (glycoprotein VI platelet)
- CREB1 (cAMP responsive element binding protein 1)
- FCER1G (Fc epsilon receptor Ig)
- JAK2 (Janus kinase 2)
- GAB1 (GRB2 associated binding protein 1)
- GNAQ (G protein subunit alpha q)
- HRNR (hornerin)
- PRKCQ (protein kinase C theta)
- PIP4K2C (phosphatidylinositol-5-phosphate 4-kinase type 2 gamma)
- CDC37 (cell division cycle 37, HSP90 cochaperone)
- ARHGAP17 (Rho GTPase activating protein 17)
- BCL2L11 (BCL2 like 11)
- IGHM (immunoglobulin heavy constant mu)
- BTK (Bruton tyrosine kinase)
- TP53 (tumor protein p53)
- HSP90AA1 (heat shock protein 90 alpha family class A member 1)
- SH2B2 (SH2B adaptor protein 2)
- MEOX2 (mesenchyme homeobox 2)
- HSP90AB1 (heat shock protein 90 alpha family class B member 1)
- SRC (SRC proto-oncogene, non-receptor tyrosine kinase)
- RPS3 (ribosomal protein S3)
- ACTA1 (actin alpha 1, skeletal muscle)
- VAV1 (vav guanine nucleotide exchange factor 1)
- LYN (LYN proto-oncogene, Src family tyrosine kinase)
- TUBA4A (tubulin alpha 4a)
- TNFRSF10A (TNF receptor superfamily member 10a)
- DAPP1 (dual adaptor of phosphotyrosine and 3-phosphoinositides 1)
- TLR9 (toll like receptor 9)
- SH3BP5 (SH3 domain binding protein 5)
- PIP5K1C (phosphatidylinositol-4-phosphate 5-kinase type 1 gamma)
- GNA12 (G protein subunit alpha 12)
- CBLB (Cbl proto-oncogene B)
- EEF1A2 (eukaryotic translation elongation factor 1 alpha 2)
- BECN1 (beclin 1)
- TEC (tec protein tyrosine kinase)
- WASF2 (WASP family member 2)
- PRKCA (protein kinase C alpha)
- FASLG (Fas ligand)
- ATP5F1B (ATP synthase F1 subunit beta)
- RFTN1 (raftlin, lipid raft linker 1)
- TLR8 (toll like receptor 8)
- SPTA1 (spectrin alpha, erythrocytic 1)
- ARRB1 (arrestin beta 1)
- TIRAP (TIR domain containing adaptor protein)
- FGR (FGR proto-oncogene, Src family tyrosine kinase)
- ATP5F1A (ATP synthase F1 subunit alpha)
- MYLK2 (myosin light chain kinase 2)
- PLCG1 (phospholipase C gamma 1)
- RELA (RELA proto-oncogene, NF-kB subunit)
- IBTK (inhibitor of Bruton tyrosine kinase)
- PHF11 (PHD finger protein 11)
- AFG3L2 (AFG3 like matrix AAA peptidase subunit 2)
- EWSR1 (EWS RNA binding protein 1)
- CBL (Cbl proto-oncogene)
- STAT5A (signal transducer and activator of transcription 5A)
- KIT (KIT proto-oncogene, receptor tyrosine kinase)
- CORO1C (coronin 1C)
- ITK (IL2 inducible T cell kinase)
- JAK1 (Janus kinase 1)
- IRAK1 (interleukin 1 receptor associated kinase 1)
- TUBB4B (tubulin beta 4B class IVb)
- HCK (HCK proto-oncogene, Src family tyrosine kinase)
- GNB1 (G protein subunit beta 1)
- KHDRBS1 (KH RNA binding domain containing, signal transduction associated 1)
- MAL (mal, T cell differentiation protein (MAL blood group))
- PIP5K1A (phosphatidylinositol-4-phosphate 5-kinase type 1 alpha)
- DAAM1 (dishevelled associated activator of morphogenesis 1)
- ANKRD54 (ankyrin repeat domain 54)
- RPS6KB2 (ribosomal protein S6 kinase B2)
- CKLF (chemokine like factor)
- TTC9C (tetratricopeptide repeat domain 9C)
- FAS (Fas cell surface death receptor)
- AR (androgen receptor)
